GO term: protein export from nucleus
Species: Macaca mulatta
Database: Gene Ontology annotations
Description: The directed movement of a protein from the nucleus into the cytoplasm.
Identifier: GO:0006611
Synonyms: protein export from cell nucleus; protein export out of nucleus; protein transport from nucleus to cytoplasm; protein-nucleus export
Parent terms: is a intracellular protein transport; is a nuclear export
Aspect: biological process
Evidence codes: IBA biological aspect of ancestor; IEA electronic annotation

Genes annotated directly (2):
- XPO6 (exportin 6): involved in, IEA; IBA
- XPO7 (exportin 7): involved in, IEA; IBA

Genes annotated directly: involved in, IBA (7):
NUP88, CCHCR1, RANBP3, RANBP3L, NUP160, RAN, RANBP17

Genes annotated directly: involved in, IBA; IEA (4):
XPO4, STRADB, STRADA, DESI1

Genes annotated directly: involved in, IEA (11):
- TGFB1 (transforming growth factor beta 1)
- SMURF1 (SMAD specific E3 ubiquitin protein ligase 1)
- NUP42 (nucleoporin 42)
- EGR2 (early growth response 2)
- SFN (stratifin)
- PKD1 (polycystin 1, transient receptor potential channel interacting)
- ANKLE1 (ankyrin repeat and LEM domain containing 1)
- NUTF2 (nuclear transport factor 2)
- XPO5 (exportin 5)
- CALR (calreticulin)
- XPO1 (exportin 1)
